# Mental retardation short stature microcephaly eye

Organism: Homo sapiens
Source: Enrichr library Rare Diseases AutoRIF Gene Lists
Set type: genes associated with a disease
Resource: https://amp.pharm.mssm.edu/geneshot/

Genes (29):
- CDK5R1 (cyclin dependent kinase 5 regulatory subunit 1)
- CASK (calcium/calmodulin dependent serine protein kinase)
- FOXG1 (forkhead box G1)
- RAP2A (RAP2A, member of RAS oncogene family)
- MECP2 (methyl-CpG binding protein 2)
- ERCC6 (ERCC excision repair 6, chromatin remodeling factor)
- TCF4 (transcription factor 4)
- UBE3B (ubiquitin protein ligase E3B)
- SLITRK1 (SLIT and NTRK like family member 1)
- F5 (coagulation factor V)
- LARP7 (La ribonucleoprotein 7, transcriptional regulator)
- HOXD13 (homeobox D13)
- MYCN (MYCN proto-oncogene, bHLH transcription factor)
- DYRK1A (dual specificity tyrosine phosphorylation regulated kinase 1A)
- RS1 (retinoschisin 1)
- DNAJC3 (DnaJ heat shock protein family (Hsp40) member C3)
- SLC9A6 (solute carrier family 9 member A6)
- ACTB (actin beta)
- CDK5RAP2 (CDK5 regulatory subunit associated protein 2)
- MAL (mal, T cell differentiation protein (MAL blood group))
- MBNL2 (muscleblind like splicing regulator 2)
- DOCK9 (dedicator of cytokinesis 9)
- CDKL5 (cyclin dependent kinase like 5)
- CREBBP (CREB binding lysine acetyltransferase)
- IPO5 (importin 5)
- STK24 (serine/threonine kinase 24)
- ACTG1 (actin gamma 1)
- KIT (KIT proto-oncogene, receptor tyrosine kinase)
- EP300 (EP300 lysine acetyltransferase)
